regulation of cell population proliferation (GO:0042127)
Rattus norvegicus, miEAA, GO Annotations indirect mature

microRNAs (33):
rno-miR-433-3p, rno-miR-96-5p, rno-miR-652-3p, rno-miR-200a-3p, rno-miR-320-3p, rno-miR-34a-5p, rno-miR-20a-5p, rno-miR-17-5p, rno-miR-30b-5p, rno-miR-127-3p, rno-miR-182, rno-miR-98-5p, rno-miR-146a-5p, rno-miR-93-5p, rno-miR-138-5p, rno-miR-101a-3p, rno-miR-140-5p, rno-miR-135a-5p, rno-miR-494-3p, rno-miR-338-3p, rno-miR-99a-5p, rno-miR-34a-3p, rno-miR-146b-5p, rno-miR-206-3p, rno-miR-181a-5p,
rno-miR-30a-5p, rno-miR-29a-3p, rno-miR-124-3p, rno-miR-214-3p, rno-miR-9a-5p, rno-miR-30c-5p, rno-miR-19b-3p, rno-miR-1-3p
